Disease: Pan-Chung-Bellen syndrome
Species: Drosophila melanogaster
Database: Alliance of Genome Resources disease annotations
Description: A syndromic intellectual disability characterized by developmental delay, impaired intellectual development, dysmorphic features, and congenital anomalies in cardiovascular, skeletal, gastrointestinal, renal, and urogenital systems that has material basis in heterozygous mutation in the FRY-like transcription coactivator gene on chromosome 4p11.
Identifier: DOID:0061146
Synonyms: FRYL RELATED DISORDER; PCBS
Parent terms: is a autosomal dominant disease; is a syndromic intellectual disability; is a Multiple Abnormalities
Evidence codes: IEA electronic annotation

Associated genes (1):
- fry (furry): implicated via orthology, IEA based on FRYL (Hsa)
